Organism: Homo sapiens
Source: ChEA3 tissue library, muscle
Content: genes co-expressed with the factor in samples of this tissue

Co-expressed genes (300):
SCRIB, SSNA1, TMUB1, TSSC4, TSR3, MED16, TELO2, CTU2, PPP1R37, SAC3D1, HSPBP1, SGTA, MAP2K2, IRF2BP1, HGH1, NELFB, ANTKMT, DOHH, BOP1, CCDC106, TBL3, ABHD17A, RBM42, UBALD1, MLST8,
DUS1L, FBXL15, CTBP1, GADD45GIP1, TMEM250, PEX10, NUBP2, ZC3H3, CTB-50L17.10, TOLLIP, MCAT, LRP3, GNA11, CDC34, PKN1, SLC33A2, DGCR6L, MIIP, FLYWCH2, MEPCE, POLR2E, FZR1, AURKAIP1, THAP7, EVI5L,
MRPL12, SHARPIN, TRMT2A, TAF6L, POLRMT, ZNF777, GTF3C5, GRK2, LRRC14, ARMC6, TRABD, ISOC2, CHMP6, ABCD1, E4F1, EPN1, ZFTRAF1, NSUN5, ZNF787, TAB1, ANAPC2, SCAF1, INTS15, RAB40C, SLC66A2,
CCDC22, ATAD3A, AKT1S1, SART1, PTPA, ABHD8, SARS2, MRPL4, DDX49, ZNF358, RNPEPL1, INTS1, CHMP1A, FIZ1, HRAS, TIMM29, SCAND1, VPS37C, BORCS6, CSNK1G2, CLPP, ZNF771, RFNG, ADRM1, TMEM160,
CUEDC2, ZNF579, MRPL28, THAP4, FAM234A, POLD2, PEX14, GTPBP6, PUF60, HOMER3, SLC2A4RG, C8orf82, STK11, TMED1, UBE2J2, METTL26, PPP6R1, USP20, DDX28, RNF220, RABL6, REXO4, TBC1D10B, BABAM1, SELENOO,
UCK1, SLX9, SDHAF1, KIAA2013, RPUSD1, ZNF282, HSF1, NR2F6, FPGS, REXO1, SSU72, DNLZ, FO538757.1, RPS19BP1, R3HDM4, CCM2, EEFSEC, BTBD2, PAOX, FLOT1, CENPB, B4GALT2, CLTB, MRPS34, THOP1,
WASHC1, SETD1A, DDX54, KPTN, PDAP1, PMPCA, URM1, TMEM109, MTG1, WDR18, PSMD3, MZT2B, FASTK, FBRSL1, COASY, RALY, CDK11B, METTL13, TRMT61A, UPF1, MRM1, SCYL1, PELP1, AXIN1, WDR13,
NAA10, MPND, ST6GALNAC4, MRPS26, BAP1, ZNF524, SMYD5, IFRD2, TIGD5, SNAP47, NFKBIL1, PMVK, GPATCH3, TAF6, PTGES2, LONP1, ZNF444, HMBS, MYBBP1A, DCAF15, FUZ, TPRN, GSK3A, MAP1S, MRPS12,
MON1A, CTDSP1, ZFYVE19, ZNF319, CUEDC1, PYCR2, MOB2, SH3BP5L, FBXW5, PWWP2B, SH3GLB2, UBL7, PIAS4, NPRL3, PSMC5, MAP1LC3A, THEM6, UBXN1, RP11-599B13.6, BAG6, GLI4, RNF187, PPP1R16A, NR1H2, PIN1,
SLC39A3, RANBP3, PRCC, TMEM203, NAPA, POP7, CISD3, BCL2L12, ADPRS, CCDC97, POMGNT2, PLEKHM2, CCDC71, CPTP, CALM3, PAGR1, CDIP1, RAB11B, DNAAF5, SZRD1, R3HCC1, DNAJC11, TIMM13, TMEM205, TUFM,
WASH3P, LAMTOR1, SURF1, AAMP, FBRS, TUSC2, TNIP2, ATG9A, MRPL38, NT5C, GET4, GRWD1, BCAT2, DUS3L, SSBP4, MED25, TIMM44, SLC35A4, ZNHIT2, TMEM161A, RRP9, UBQLN4, C11orf68, FKBP8, ZNF865,
CHLSN, RRP1, ATP5F1D, RXRB, ESS2, CHMP4B, ZBTB42, SCRN2, MUL1, PIGQ, TMEM175, TKFC, LYPLA2, CNPPD1, ZSWIM9, NOC2L, GMEB2, PPP1CA, GIT1, MAP3K10, NAXD, ADISSP, ZNF408, GPS1, PDF

Transcription factor: MBD3 (methyl-CpG binding domain protein 3)
